Compound: MK-0752
Species: Homo sapiens
Database: Probes & Drugs

Targets (6):
- APH1A (aph-1A gamma-secretase subunit): biochemical pActivity 7.26; cellular pActivity 8.3
- APH1B (aph-1B gamma-secretase subunit): biochemical pActivity 7.26; cellular pActivity 8.3
- NCSTN (nicastrin): biochemical pActivity 7.26; cellular pActivity 8.3
- PSEN1 (presenilin 1): biochemical pActivity 7.26; cellular pActivity 8.3
- PSEN2 (presenilin 2): biochemical pActivity 7.26; cellular pActivity 8.3
- PSENEN (presenilin enhancer, gamma-secretase subunit): biochemical pActivity 7.26; cellular pActivity 8.3
